SEMA3E (Homo sapiens): relations recorded in curated interaction databases

SEMA3E interacts with CFTR (IntAct) [PMID 35156780]; GLDC (BioGRID) [PMID 33961781]; PLXND1 (IntAct) [PMID 17318185].